Chapped lip
Homo sapiens, Human Phenotype Ontology gene annotations

Cracking, fissuring, and peeling of the skin of the lips.

Identifier: HP:0040181
Synonyms: Chapped lips; Cheilitis simplex; Common cheilitis; Dry lips
Parent terms: is a Abnormal lip morphology

Genes with this phenotype in their diseases (3):
- ADAM17 (ADAM metallopeptidase domain 17): Neonatal erythroderma-autoinflammation-inflammatory bowel disease syndrome (ORPHA:294023, frequent)
- PKP1 (plakophilin 1): Ectodermal dysplasia-skin fragility syndrome (ORPHA:158668, frequent)
- KRT6A (keratin 6A): pachyonychia congenita 3 (OMIM:615726)
